# PD227038

Organism: Homo sapiens
Source: Probes & Drugs

Targets (10):
- ALDH1A1 (aldehyde dehydrogenase 1 family member A1): biochemical pActivity 4.8
- AMPC: biochemical pActivity 4.4
- HIF1A (hypoxia inducible factor 1 subunit alpha): biochemical pActivity 5.4
- HPGD (15-hydroxyprostaglandin dehydrogenase): biochemical pActivity 4.6
- KDM4E (lysine demethylase 4E): biochemical pActivity 4.4
- KMT2A (lysine methyltransferase 2A): biochemical pActivity 4.75
- MAPT (microtubule associated protein tau): biochemical pActivity 4.55
- MEN1 (menin 1): biochemical pActivity 4.75
- POLB (DNA polymerase beta): biochemical pActivity 4.5
- STAT6 (signal transducer and activator of transcription 6): biochemical pActivity 4.6
